Organism: Homo sapiens
Source: Harmonizome dataset CCLE Cell Line Gene CNV Profiles
Set type: cell line
Association: gene-cell line associations by copy number variation of gene across cell lines
Measurement: copy number variation by microarray

High copy number (933):
LOC283922, PDPR, POLR3K, LYRM1, THUMPD1, UMOD, GP2, PDILT, NPIPB3, LOC100190986, SMG1P3, SLC7A5P2, SNRNP25, RHBDF1, KNOP1, VPS35L, CCP110, GPRC5B, ERCC4, DYNLRB2, IGSF6, METTL9, SNX29P1, PARN, BFAR,
PLA2G10, AIG1, ARL6IP1, SMG1, IQCK, MIR193B, MIR365A, MRTFB, GDE1, TMC5, CHP2, ERN2, PLK1, DCTN5, UBFD1, COG7, NDUFAB1, PALB2, EARS2, GGA2, ZP2, CRYM, ABCA15P, ANKS4B, LDAF1,
DNAH3, MIR4718, GPR139, SCNN1B, USP31, NTAN1, RRN3, SYCE1L, XYLT1, OTOA, KIR2DS4, CLEC18A, DCUN1D3, LOC81691, ERI2, ACSM3, MAF, SCNN1G, ACSM5, HEATR3, CNEP1R1, RPS15A, CBLN1, C16orf78, MIR4719,
LINC00922, SYT17, CLEC19A, LITAF, RSL1D1, GSPT1, TNFRSF17, UTP4, MIR140, SNTB2, WWP2, ABCC6P2, NQO1, NOB1, CACNG3, TMEM208, FBXL9P, EXOC3L1, NOL3, FBXL8, MATCAP1, HSF4, ELMO3, MIR328, TRADD,
E2F4, B3GNT9, PHAF1, SHISA9, MIR3180-4, ACSM2A, HS3ST2, ACSM2B, ACSM1, LOC100129617, CHST4, ZNF19, MARVELD3, CMTR2, TAT, ZNF821, IST1, ATXN1L, PHLPP2, SNORA70D, PKD1L3, DHODH, SNORD71, PMFBP1, AP1G1,
CHTF8, HAS3, ZNF23, CDH1, CALB2, TANGO6, NUDT7, ADAMTS18, TMC7, ITPRIPL2, COQ7, N4BP1, ADCY7, BRD7, SDR42E1, SLC9A5, FHOD1, PLEKHG4, TXNDC11, SNN, CYLD, NOD2, SNX20, VPS4A, NIP7,
TMED6, PDF, COG8, CYB5B, TERF2, ENKD1, C16orf86, GFOD2, DPEP2, SLC12A4, DDX28, DPEP3, CTRL, ZFP90, CDH3, CPPED1, MIR1538, NFAT5, NKD1, CDR2, CIAO2B, CES3, CES2, CES4A, RRAD,
CDH16, PDP2, CA7, CBFB, RRN3P1, UQCRC2, PDZD9, PRKCB, KIR3DL2, THAP11, NRN1L, EDC4, NUTF2, CENPT, PSKH1, TSNAXIP1, GABARAPL2, TERF2IP, KARS1, ADAT1, TXNL4B, DHX38, HP, HPR, TMEM170A,
CHST6, LOC100506172, HCCAT5, ZFHX3, AGRP, RIPOR1, NOMO1, SLC7A6OS, PLA2G15, SLC7A6, SMPD3, NFATC3, ESRP2, PRMT7, TENT4B, CFDP1, ZFP1, CTRB2, LDHD, SIAH1, LOC100507577, LONP2, ZNF414, PRAM1, MYO1F,
HSD11B2, CLEC3A, PARD6A, ACD, DUS2, CARMIL2, PSMB10, LCAT, CTCF, FCSK, DDX19A, ST3GAL2, LOC100506083, DDX19B, EXOSC6, AARS1, NPIPA1, VWA3A, MOSMO, EEF2K, NAE1, TPPP3, KCTD19, ZDHHC1, VAT1L,
MIR4720, GAN, CENPN, CMC2, UBE2MP1, ATMIN, GCSH, C16orf46, BCAR4, PLCG2, MIR484, NDE1, ZNF423, ABCC1, CDH5, LINC00920, BEAN1, TK2, CEP20, RANBP10, MARF1, BCO1, PSMD7, CTRB1, BCAR1,
SHCBP1, ZNRF1, ATP6V0D1, ZC3H7A, NOMO2, GLG1, TERB1, LRRC36, CMTM2, CMTM3, CMTM1, CKLF-CMTM1, CKLF, SMG1P7, SNORD111, COG4, SNORD111B, ABCC12, NETO2, ABCC11, HDIP1, ANKRD26P1, PKD1L2, ABCC6P1, MON1B,
FAM133DP, ABCC6, RFWD3, ACTR3BP2, MLKL, FA2H, MTSS2, VAC14-AS1, IL34, VAC14, DYNC1LI2, MIR1972-2, MIR1972-1, PDXDC2P-NPIPB14P, MPV17L, CMIP, CMTM4, MYLK3, ORC6, VPS35, DNAJA2, LYPD3, PHLDB3, GPT2, TEX101,
CCSER1, PRG1, CD177, CNTNAP4, BMERB1, SF3B3, TMEM231, ITFG1, DNAAF10, PNO1, C2orf78, DUSP11, ACTG2, TPRKB, STAMBP, DGUOK, MTHFD2, TET3, BOLA3-DT, BOLA3, MOB1A, PCGF1, LBX2, LBX2-AS1, TLX2,
DQX1, MOGS, WBP1, MRPL53, TTC31, CCDC142, RTKN, C2orf81, INO80B, INO80B-WBP1, WDR54, HK2, SEMA4F, POLE4, POLR3E, DOK1, M1AP, AUP1, HTRA2, LOXL3, TACR1, CHST5, EGR4, BMP10, ARHGAP25,
PROKR1, C1D, PLEK, CNRIP1, PPP3R1, FBXO48, RAB11FIP5, PDXDC1, RNA5SP411, NFU1, LOC100133920, SNORA36C, GFPT1, DCTN1-AS1, SLC4A5, DCTN1, LINC02167, MIR5000, MEIS1-AS3, MIR4778, ETAA1, MYH11, PKD1P1, CCT7, FBXO41,
NOTO, PRADC1, SMYD5, GKN2, MIR3126, EMX1, SPR, EVA1A, SNX29, ANTXR1, ALMS1, NAT8, LOC644838, DYSF, ZNF638, SNRNP27, GKN1, SFXN5, AAK1, CYP26B1, TGFA, FIGLA, CLEC4F, ATP6V1B1, OR7E91P,
CD207, TEX261, ANKRD53, ASPRV1, MXD1, VAX2, RRN3P3, NPIPB5, SMG1P1, OTOAP1, MPHOSPH10, PAIP2B, GMCL1, GCFC2, ADD2, APLF, SNRPG, PCYOX1, TIMCC, TIA1, RASA4CP, SPDYE1, SNAR-H, LINC00309, SERTAD2,
LOC339807, ACTR2, TRIL, LOC100506497, JAZF1-AS1, SLC1A4, LOC400958, CEP68, PHKB, CPVL, PCBP1, ANXA4, LGALSL, SPRED2, PCBP1-AS1, MIR4434, AFTPH, RAB1A, KIR3DL1, HOTAIRM1, HOXA2, HOXA1, VPS41, CFAP144P1, TAX1BP1,
MEIS1, C2orf42, NAT8B, JAZF1, MIR148A, CREB5, REG1B, SNX10, CBX3, KIAA0087, LOC441204, HNRNPA2B1, LINC02860, NFE2L3, REG3G, CHN2, HOXA11-AS, HOXA13, HOXA11, HOTTIP, HOXA10-AS, HOXA10-HOXA9, MIR196B, HOXA3, HOXA4,
HOXA6, HOXA10, HOXA7, HOXA-AS3, HOXA9, HOXA5, NPY, BCYRN1, ENTPD6, SKAP2, SPMIP9, EIF2AK3, OSBPL3, GSDME, PALS2, LINC01816, MPLKIP, SYNDIG1, AMPH, MLLT10P1, LRRC37A2, NUP42, LOC100506895, MIR3943, MRPL32,
C7orf25, PSMA2, CDK13, FLJ33581, STK17A, POU6F2-AS1, LINC00957, PURB, MIR4657, MRPL19, GCK, AEBP1, DBNL, POLD2, MIR4649, PGAM2, MYL7, POLM, YKT6, VSX1, ACSS1, LOC284798, EXOC6B, YAE1, LOC646999,
RALA, OGDH, GGTLC1, FOXI3, FAM221A, CCDC126, CLK2P1, EVX1, RPS2P32, TRA2A, SNHG15, SNORA9, MALSU1, GPNMB, MYO1G, SNORA5A, SNORA5B, SNORA5C, IGF2BP3, LINC00265, KDM3A, HIBADH, CYCS, NPVF, SPMIP4,
RPIA, ANKRD36BP2, NSF, PRPS1L1, SNX13, LOC100506178, IL6, TOMM7, CBLIF, MIR4436A, CST7, APMAP, DDX56, TMED4, NPC1L1, COA1, SNORD93, OR4D11, OR4D9, OR4D10, PYGB, HYCC1, CHMP3, NAGK, LOC1720,
REG1A, CAMK2B, BLVRA, SP4, URGCP-MRPS24, URGCP, MRPS24, RPL23P8, SP8, TMEM196, ABCB5, CST2, PPIA, CST5, H2AZ2, NACAD, FASTKD4, THNSL2, RAMP3, UBE2D4, POLR2J4, LOC90784, FERD3L, GLI3, OR5A2,
OR5AN1, ZMIZ2, INHBA-AS1, INHBA, SEPTIN7P2, RNY5, ADCY1, CDCA7L, IGFBP1, IGFBP3, OR5A1, MIR4779, MRPL35, MRPL16, TCN1, OR10V2P, MS4A3, OOSP2, MS4A2, OR4D6, NCOR1P1, ALMS1P1, FRG1BP, KLHL7, RNF103,
LRRTM1, SNORD94, CST9L, RAPGEF5, CST1, MACC1-AS1, MIR3146, POLR1F, MACC1, MIR4264, TWIST1, FABP1, SMYD1, KRCC1, MIR4780, CCM2, STX3, OR10V1, MIR3162, DTX4, MPEG1, FAM111A, CD8A, CD8B, FAM111B,
PACRG, IMMT, NOMO3, KLHL7-DT, MIR599, MIR875, MIR663A, MIR663AHG, NUDCD3, PTCD3, CSTL1, ST3GAL5, CST11, REG1CP, REG3A, LINC02902, CST13P, ITGB8, DNAH11, LINC00525, CTHRC1, CST9, FZD6, CST3, COX6C,
RGS22, TRABD2A, OR6Q1, PKD1L1-AS1, CST4, FUNDC2P2, SUCLG1, HECW1, OSBP, DNAH6, PATL1, SLC25A32, GLYATL1, REEP1, NANP, CRPPA-AS1, THBD, SSTR4, OR9I1, STK31, MIR3151, BAALC-AS1, CLEC18B, GZF1, NAPB,
NXT1, BAALC-AS2, BZW2, TGOLN2, OR9Q2, TLDC2, STARD3NL, SAMHD1, FAM182B, BTBD18, SUN3, SELENOH, NEUROD6, SCIN, C7orf57, TMSB10, HUS1, TNS3, MIR548D1, MIR548AA1, AOAH-IT1, DCAF13, ARL4A, HERPUD2, RIDA,
LINC00656, P2RX3, ATP6V1C1, OR5B17, MIR1200, OR9Q1, SLC43A1, RTN4RL2, TMEM106B, OR5B2, OR5B3, OR5B12, CD93, OR5B21, PRG2, ABHD12, POM121L12, RNF19A, AOAH, KCNS2, TSPAN13, MEOX2, SLEAR, OR10W1, ERICH5,
UPP1, POLR2K, FBXO43, SOSTDC1, ANKMY2, GLYATL2, BAALC, LOC401320, GARS1, LOC284950, GGCT, INMT, CRHR2, OR1S1, OR1S2, ATOH8, OR10Q1, GLYAT, CNTF, NOD1, ZFP91, ZFP91-CNTF, AHR, TIMM10, CST8,
PABPC1, CNTN4-AS2, GPR141, SFRP4, EPDR1, NME8, ANAPC1P1, ZNF337, MATCAP2, STEAP1B, PKD1L1, ANLN, PPP1R17, PHF14, DKFZP586I1420, MAFB, ADCYAP1R1, POP1, SEPTIN7, DPY19L2P1, PRG3, CTNND1, EEPD1, AGR2, POLR1A,
LPXN, SLC43A3, KCMF1, AQP1, LOC401324, PRR15, GHRHR, HDAC9, ANKRD46, DPY19L1, MED19, YWHAZ, TMX2, ZDHHC5, GNLY, UBE2L6, SMTNL1, RETSAT, ELMOD3, CAPG, LRRC72, SPAG1, FKBP14, MTURN, PLEKHA8,
NINL, TCF7L1, SCRN1, SERPING1, CLP1, NPSR1, NPSR1-AS1, LINC00997, MIR550A2, ZNRF2P1, MIR550B2, LSM5, LOC100130673, AVL9, SFTPB, ITPRID1, MROH8, MIR550B1, MIR550A1, NSFP1, KLF10, LOC146481, ZNRF2, MIR5680, RRM2B,
OSR2, MIR548A3, AZIN1, ABCA13, SH2D6, MIR4471, CRPPA, VAMP8, ELMO1, MINDY4, INMT-MINDY4, TBX20, AGR3, RBL1, LOC339568, ZNF706, VAMP5, RNF181, TMEM150A, C2orf68, USP39, DSN1, NACA4P, CNTN4, SNX31,
DPY19L1P1, WIPF3, KIR2DL4, THSD7A, MIR130A, YPEL4, VWDE, PDE1C, NT5C3A, DGKB, RP9P, NIPAL2, TMX2-CTNND1, CTNNA2, LOC100130700, UBR5, SACK1D, RAB5IF, TGIF2, SLA2, TGIF2-RAB5IF, MYL9, PPP1R16B, VPS13B, NDRG3,
LOC100630918, MAT2A, GGCX, LOC283914, KBTBD2, MTCL2, ACTR5, SLC32A1

Low copy number (1104):
JARID2, TBX1, RORB, SLC7A8, KCNJ11, DTNBP1, OSBPL5, RTN4, NR1H4, NECAB1, FRMD7, CNTN1, QTGAL, MARK4, CAB39L, LOC649352, PUDP, RPL30, SNORA72, SELENOT, WDR59, STRC, MSANTD1, BLK, HTT,
SCHIP1, ALDH1A2, FAM234B, MAPK1, PDE10A, MARCHF2, CERS4, RAB11B, LOC100128573, MIR4999, ANGPTL4, RAB11B-AS1, RPS28, CLEC4G, NDUFA7, CD209, HNRNPM, CLEC4GP1, KANK3, CD320, CPNE4, ZNF185, ADAMTSL3, MSRA, CTXN1,
TIMM44, ELAVL1, ACER1, ALKBH7, CLPP, PSPN, ACSBG2, MLLT1, SH2D3A, FCER2, GPR108, TRIP10, RETN, PCP2, PET100, STXBP2, TRAPPC5, MCEMP1, XAB2, GTF2F1, MIR3940, KHSRP, CAMSAP3, C6orf118, ZNF385B,
LINC00910, EPAS1, GOLGA8DP, SAXO5, ZNF358, CLEC4M, EVI5L, FLJ22184, LYPLA2P2, BAGE, ARHGEF18, ZNF557, MBD3L2, MBD3L3, MBD3L4, MBD3L5, CTDSPL, NKAIN2, SNAPC2, TGFBR3L, TNFSF14, C3, FLJ25758, NDUFA11, VMAC,
CAPS, DPP9, DPP9-AS1, MCOLN1, SLC25A23, TUBB4A, SLC25A41, VAV1, DENND1C, CRB3, LRG1, PLIN4, TIPE1, MYDGF, NRTN, PRR22, CATSPERD, MICOS13, ZNRF4, RPL36, HSD11B1L, LONP1, GPR158, CCDC170, NAV2,
XRCC6P5, DNM3, SAFB2, JAK2, HAUS7, PIP4K2A, PEX11G, CCL25, LRRC8E, SMIM31, ARHGAP24, MIR4747, LOC100128568, UHRF1, RANBP3, RFX2, TMIGD2, SHD, FSD1, MPND, MATN2, STAP2, EBI3, ANKRD24, SIRT6,
CREB3L3, PLIN3, TICAM1, MIR7-3, MIR7-3HG, SH3GL1, MIR4746, DOK6, TNFSF9, CD70, LIMCH1, LOC100288069, VAV2, SESTD1, TINCR, SEMA6B, DUS3L, IQCJ-SCHIP1, NOTCH1, FGD6, YJU2, PTPRS, LOC647859, GTF2H2, ARRDC5,
INSR, MIR429, MIR200A, MIR200B, C1QTNF12, B3GALT6, CHAF1A, MAP2K7, CPTP, TAS1R3, DVL1, INTS11, MXRA8, PUSL1, SCNN1D, ACAP3, SSU72, ATAD3A, TMEM240, ADGRE4P, PLIN5, POTEM, FUT6, COL4A2, FBN3,
SAAL1, MRGPRX3, SAA3P, SAA1, LOC494141, LDHA, SAA2-SAA4, SAA4, SAA2, KLHL17, HES4, PLEKHN1, TNFRSF18, PERM1, ISG15, NOC2L, TTLL10, SAMD11, SPTY2D1, TSG101, MISFA, LDHAL6A, TMEM86A, UEVLD, IGSF22,
LINC01342, UBE2J2, ATG7, HDGFL2, LOC148413, MRPL20, CCNL2, AURKAIP1, VWA1, ANKRD65, TMEM278, ZNF132, MAP2K2, TBC1D22A, PNPLA6, KCNC1, TPH1, USH1C, MYOD1, GUSBP9, NAIP, XG, SAFB, PPP1R14C, FUT3,
CACTIN-AS1, TBXA2R, GIPC3, MIR637, DAPK3, CACTIN, TJP3, PIP5K1C, APBA3, MATK, MRPL54, RAX2, NMRK2, DOHH, MFSD12, TEKTIP1, HMG20B, MRGPRX4, LOC100130417, SDF4, TNFRSF4, LDHC, GNA15, S1PR4, NCLN,
LOC390705, FUT5, TLE6, FAM66A, ATAD3C, ATAD3B, ADAMTS17, CYP1B1-AS1, SMIM24, GSG1L, ATCAY, CELF5, GTF2H1, KRTAP5-AS1, KRTAP5-4, KRTAP5-1, KRTAP5-2, DUSP8, ZFR2, FZR1, KRTAP5-5, HPS5, FAM41C, PLEKHJ1, MIR1227,
AMH, MIR4321, TLE5, ZNF556, ZNF554, ZNF555, ZNF57, ZNF77, ZBTB7A, MYOM2, LMNB2, TIMM13, SPPL2B, LSM7, OAZ1, JSRP1, PEAK3, LINGO3, GADD45B, SGTA, SLC39A3, DIRAS1, PSD3, PLEKHA6, CTSD,
IFITM10, OR11H12, SNORD37, EEF2, FAM99B, KRTAP5-6, KRTAP5-3, DAZ2, OR11H2, G2E3, OR4K1, OR4M1, KCNQ1DN, TRPM5, CD81, TSSC4, TSPAN32, ASCL2, C11orf21, SF3A2, GPR33, OR4K14, THOP1, LOC440028, SWAP70,
UBXN6, CALCB, EDDM3A, CALCA, COPB1, OR4K15, PTH, CYP2R1, PDE3B, BEND3P3, BCL2L2, PPP1R3E, HOMEZ, PABPN1, BCL2L2-PABPN1, MIR208A, MYH7, PIP4P1, APEX1, KLHL33, OSGEP, MIR208B, SLC22A17, MAML2, IL25,
CMTM5, EFS, MYH6, RNASE10, PNP, OR4K17, OR11H4, OR4N5, SNORD126, TTC5, RPPH1, CCNB1IP1, NGDN, OR11H6, TEP1, RNASE12, PIAS4, OR4K13, OR11G2, TMPRSS9, SERGEF, HDAC4, OR4K2, MIR624, LOC100506071,
STRN3, LOC642426, TMEM253, FAM99A, MIR4707, RBM23, C14orf93, HAUS4, PRMT5, AJUBA, LINC00641, MIR4686, TH, INS, OR5AU1, TOLLIP-DT, MUC2, TOLLIP, MUC6, IZUMO4, LOC645166, LINC02907, CARS1, PHLDA2, SNORA54,
CDKN1C, SLC67A1-AS, SLC67A1, NAP1L4, OR6S1, SLC7A7, RPGRIP1, RAB2B, TOX4, METTL3, SNORD8, SUPT16H, SNORD9, OR10G3, SALL2, DTD2, ADM, MTRNR2L8, MIR4485, PSMB5, CDH24, CEBPE, PSMB11, MMP14, MRPL52,
SBF2-AS1, DOT1L, C11orf58, PIK3C2A, TMEM9B, SCUBE2, KRT8P41, NRIP3, MIR5691, C11orf16, WEE1, RASSF10, ASCL3, OXA1L, BTBD10, SNORA3A, RPL27A, SNORA3B, TRIM66, AKIP1, RNASE9, RNASE11, EFNA2, FAM174C, HRAS,
RASSF7, LRRC56, LMNTD2, CEND1, PIDD1, SLC25A22, RPLP2, POLR2L, SNORA52, TSPAN4, EPS8L2, LOC171391, CHID1, GATD1, MRGPRX2, HOMER2, GAMT, DAZAP1, FANCF, CCDC179, RPS15, GAS2, PCSK4, REEP6, ADAMTSL5,
C19orf25, MBD3, MEX3D, APC2, SCFD1, CNN2, MIR548Q, COCH, CAMK1D, TNNT3, MIR4298, SYT8, TNNI2, LSP1, OR4Q3, ZNF143, LOC644656, MIR5586, ZNF219, RNASE7, RNASE8, ARHGEF40, SLC39A2, REM2, TPPP2,
NDRG2, IGF2, INS-IGF2, MIR483, IGF2-AS, MAG, MUC5B, SIGIRR, PKP3, AP3D1, DAD1, MOB3A, PTPN5, OR4K5, KCNQ1OT1, ADAT3, SCAMP4, LYVE1, AP4S1, RNF141, ZBED5, SNORD97, EIF4G2, ZBED5-AS1, HEATR5A,
HECTD1, HNRNPC, ACIN1, MIR4299, HAVCR1P1, OR7E14P, PSMA1, MIR4486, MIR4694, LOC100126784, NAV2-AS5, NUCB2, RRAS2, NCR3LG1, LINC00958, CHIA, SLC15A5, ARHGAP45, AP2A2, PARVA, ABCA7, RNF223, AP1G2, ZFHX2, THTPA,
AGRN, JPH4, RIC3, DHRS2, SNORA23, IPO7, RNH1, ATP5F1D, MIDN, MIR210, MIR210HG, CD151, CRACR2B, PNPLA2, LOC143666, SCT, IRF7, CDHR5, LINC00115, CIRBP-AS1, ZDHHC13, PTDSS2, R3HDM4, NDUFS7, SVIP,
PLK5, UQCR11, TMEM80, DRD4, GRIN3B, TMEM259, WDR18, MISP, PALM, MIR4745, AZU1, PTBP1, MIR3187, PLPPR3, NLRP10, OR10A6, MUM1, OR10A2, OR10A4, OR2D2, OR2D3, CYB5R2, RBMXL2, ZNF214, POTEH,
LINC01551, FOXG1, NLRP14, RNASE1, RNASE6, EDDM3B, METTL17, BRSK2, RNASE2, NLRP6, PGGHG, IFITM5, MKNK2, CSNK1G2-AS1, BTBD2, DHRS4-AS1, CSNK2A3, CTR9, PRKD1, ZNF254, MIR4307, RPS13, BMAL1, ANG, RNASE4,
DENND5A, POLR2E, STK33, PARP2, CFD, ELANE, PRTN3, MED16, PHRF1, CIRBP, ADGRE1, EIF3F, OR7E12P, ZNF195, MRGPRG, MRGPRE, MRGPRG-AS1, OR5P3, SLC17A6, ANO5, DEAF1, POLRMT, HCN2, RNF126, FGF22,
BSG, OR10A3, MRPL23, OR6A2, OR2AG1, OVCH2, HTATIP2, PRMT3, OR10A5, DBX1, SMPD1, APBB1, CAVIN3, CNGA4, TLE2, MRPL17, CCKBR, GVINP1, DKK3, LRP10, IFITM2, IFITM3, IFITM1, CSNK1G2, CTSG,
GZMH, GZMB, RNASE3, NFIC, ABHD17A, ANO9, KLF16, GNA11, CMA1, CHD8, IRAG1-AS1, CBLN3, C14orf119, E2F8, OR10G2, NFATC4, SOX6, OR4E2, RHOG, PGAP2, CSRP3, GPX4, C1orf159, LOC100506082, DHRS4L1,
CHRNA10, NUP98, ART1, OR4L1, LINC01128, CBARP, TSSC2, RIPK3, KISS1R, GZMM, CDC34, ABHD4, TPGS1, CIMAP1D, MADCAM1, LGSN, OR56A4, OR56A1, OR2AG2, SIGLEC14, TRIM3, RRP8, TIMM10B, ILK, ARFIP2,
C11orf42, FHIP1B, OR52B2, OR52W1, TAF10, DCHS1, TPP1, BAGE4, BAGE2, BAGE3, MIR4687, ULK4, OR52I2, OR52I1, OR51E2, TRIM68, OR51D1, RRM1, OR52K1, TRIM21, OR51F1, OR52B4, SND1, OR51E1, AMPD3,
LINC00971, USP47, TUB, KHNYN, SDR39U1, NAV2-AS4, NYNRIN, NRL, CPNE6, ART5, OR52E6, OR52N2, LMO1, ABCC8, TALDO1, OR56A3, OR56A5, TRIM5, TRIM34, OR52E4, SPON1, TRIM6, TRIM6-TRIM34, RNASE2CP, ARID3A,
ADCY4, LTB4R, CIDEB, LTB4R2, PRSS57, C2CD4C, MRGPRX1, LOC100288123, MIR1909, REXO1, CHAT, LINC00645, OR56B4, HPX, PSMD13, FITM1, DCAF11, EMC9, PSME2, PSME1, PCK2, OR51G2, OR51G1, OR51T1, B4GALNT4,
OR52K2, OR52M1, OR51F2, OR52R1, OR51S1, RNASE13, FAR1, CARMIL3, OR56B1, OR52D1, OR52N4, UBQLN3, UBQLNL, OR52H1, TCF3, OR51B6, OR51B2, OR51M1, OR52B6, OR51B4, OR51I1, NOP9, FSTL3, PTP4A1, RNF31,
CHMP4A, NEDD8, NEDD8-MDP1, REC8, TM9SF1, IPO4, GMPR2, TSSK4, MDP1, TINF2, IRF9, C11orf40, NOVA1, INSC, SLC46A3, POMP, PLEKHA7, OR51Q1, OR51I2, OR52L1, RABGGTA, TGM1, DHRS1, MMP26, OR51L1,
OR52E2, OR52J3, OR52A1, OR52A5, HBBP1, HBD, HBB, HBE1, PLPP2, H19, MIR675, MRPL23-AS1, COL23A1, PPFIBP2, DNHD1, SLC6A5, BET1L, RIC8A, SIRT3, CIMAP1A, OR4N2, OLFML1, TMEM41B, SMYD3, CACNA1D,
HBG1, OR51V1, SPMAP2, POTEG, SHISA2, CELF4, PHF3, ZNF215, SFTPA1, IRAG1, SYT9, ONECUT3, DHRS4, DENND2B, KDM4C, TRIM22, MIR548A2, TPTE2P6, NUBPL, CHRNA6, CPAP, THAP1, MIR4469, STX7, MTMR6,
MIER2, NUP58, TAAR5, TAAR3P, SNORA33, SNORD101, SNORD100, RPS12, SLC18B1, RNF17, LINC00326, TAAR6, TAAR8, PABPC3, C1QTNF9, GUSBP15, AMER2, GPR12, MICAL2, ZNF595, RNF170, MIR4301, TTTY22, TCF21, LINC01312,
VNN2, VNN3P, PCOTH, C1QTNF9B, DKK4, VDAC3, HBG2, KAT6A, SPATA13-AS1, TAAR1, TAAR2, TAAR9, STK11, POLR1D, MIR3662, FNTA, HOOK3, HGSNAT, TRPC2, SMIM19, RNF6, CD109, EEF1A1, SLC17A5, TMEM244,
SIM1, MTIF3, GTF3A, RASL11A, SNORD102, SNORA27, RPL21, LINC00327, SBNO2, POU3F2, ARHGAP18, VNN1, MIR2276, CHRNB3, POLB, ATP8B3, EIPR1, KCNAB1, PTCHD1-AS, POMK, AP3M2, GSX1, SMLR1, LINC01010, ALDH8A1,
SLC25A51P1, ATP12A, SLC2A12, HMGA1P7, OR52E8, PRDM16, CDK8, KHDC3L, OOEP, DDX43, CGAS, MTO1, USP12, STIM1, TUBGCP3, ZNF718, MIPEP, FBXL4, LINC01013, SLC20A2, SOX1, CCN2, MIR2113, CTAGE9, OR2A4,
ENPP1, MIR486-1, CCNC, PRDM13, PLAT, NKX6-3, GTF2H2B, SMA4, URAD, CDX2, SERF1A, SERF1B, TEAD1, ARG1, MYB, PDX1, DPPA5, LOC100130964, GINS4, MCHR2-AS1, MCHR2, KHDC1, COL12A1, LOC100506804, COX7A2,
COQ3, SACS, NBPF6, KHDC1L, MIR4282, SPACA7, PNISR, LOC388692, MED23, MCF2L-AS1, SHC2, MIR30A, ENPP3, SMN2, SMN1, TSTD3P, PTEN, AKAP6, PAN3-AS1, TBPL1, MIR30C2, OGFRL1, F10, F7, AHI1-DT,
GOLGA7, SAMD3, CDC50A, FMN2, STXBP6, WASF3, LINC00472, SGCG, ATP11AUN, USP45, AKAP7, OR4C11, PROZ, LAMP1, CUL4A, ADPRHL1, SENP6, FAM135A, SDHAF4, PCID2, AHI1, FAXC, KDM4B, DRD2, LMBRD1,
IKBKB, ATP5F1EP2, KCNQ5-AS1, GRTP1

Gene list: NCIH1650
